Organism: Homo sapiens
Source: Enrichr library Rummagene kinases
Set type: gene sets mined from supplementary tables of open-access papers
Resource: https://rummagene.com/

Genes (42):
PRDX1 PPARG FAH CDC25A GCLM APOD PSME1 CDK2 PLOD2 UNG CD2 TIMP3 SPP1 CMPK2 AAAS CBL FOS ANP32E CHRNA1 BCKDHB ALDH8A1 CBR1 CBFA2T3 CLU JMJD6
DUT PROP1 PAPSS2 NDUFA7 GSN PRKAB1 LAMC2 EIF4A1 HMGCS1 FANCC FCN2 CSF3 TIMP1 STEAP4 PCSK4 FCN1 APOM

Gene list: PMC8724844-bt-30-1-98-supple2.xlsx-Hallmark pathways-RIPK2 RIPK2
Study: PMC8724844
